central nervous system myelin formation
Homo sapiens, Gene Ontology annotations

The process in which the wraps of cell membrane that constitute myelin are laid down around an axon by an oligodendrocyte in the central nervous system.

Identifier: GO:0032289
Synonyms: central nervous system myelin sheath formation; myelin formation in central nervous system
Parent terms: is a myelin assembly; part of central nervous system myelination
Aspect: biological process
Evidence codes: IEA electronic annotation; IMP mutant phenotype; ISS sequence or structural similarity

Genes annotated directly (5):
- ABCA2 (ATP binding cassette subfamily A member 2): acts upstream of or within, ISS (occurs in spinal cord; occurs in cerebral hemisphere) | involved in, ISS
- CNTN1 (contactin 1): involved in, IEA
- MAG (myelin associated glycoprotein): involved in, IEA
- MIOS (meiosis regulator for oocyte development): involved in, IEA
- TENM4 (teneurin transmembrane protein 4): involved in, IMP PMID:26188006; ISS; IEA
